Gene set: PSME2
Species: Homo sapiens
Database: Enrichr library BioPlex 2017
Set type: proteins that physically interact with the named protein or belong to its complex
Resource: http://bioplex.hms.harvard.edu/

Genes (15):
- PSMB3 (proteasome 20S subunit beta 3)
- SLC9D1 (solute carrier family 9 member D1)
- PSMB1 (proteasome 20S subunit beta 1)
- CTRL (chymotrypsin like)
- FBXO7 (F-box protein 7)
- PSMB2 (proteasome 20S subunit beta 2)
- PSMB9 (proteasome 20S subunit beta 9)
- CDK15 (cyclin dependent kinase 15)
- FGB (fibrinogen beta chain)
- RNF26 (ring finger protein 26)
- SPPL2B (signal peptide peptidase like 2B)
- PSMB4 (proteasome 20S subunit beta 4)
- SDCBP (syndecan binding protein)
- PSMA1 (proteasome 20S subunit alpha 1)
- PSMB7 (proteasome 20S subunit beta 7)
